# Narrow nasal bridge

Organism: Homo sapiens
Source: DisGeNET, all sources
Class: Finding

Score 0.1 to 0.3 (47):
BMPR1B, COL3A1, FGF8, FGFR1, GAS1, GJA1, GLI2, SNHG14, KCNJ6, MMP2, NDN, NDP, NFIB, NODAL, NONO, PAX3, PTCH1, SHH, SIX3, SMARCA2, SNRPN, CRIPTO, TGIF1, ZIC2, MKRN3,
GDF5, SYNGAP1, HERC2, FOXH1, RECQL4, MED12, MKRN3-AS1, RNF13, NPAP1, COG4, DLL1, CDON, KCNK9, SUFU, MAGEL2, PORCN, DISP1, PWAR1, SNORD115-1, PWRN1, SNORD116-1, RNU4ATAC

UMLS: C4551564
